# EXOSC10-AS1

Organism: Homo sapiens
Source: Enrichr library lncHUB lncRNA Co-Expression
Set type: genes whose expression correlates most with the named gene across public RNA-seq samples
Resource: https://amp.pharm.mssm.edu/lnchub/

Genes (100):
ABCD1, ACOT7, ATAD3A, ATP13A2, AUNIP, AURKA, BUB1, CAD, CCNB1, CCNF, CDC20, CDCA8, CDK2, CENPI, CENPL, CHAF1B, CKAP2L, CLSPN, DCLRE1B, DFFA, DFFB, DHX37, DNAJC11, DPH2, EMC1,
EXO1, EXOSC10, EXTL1, FANCD2OS, FARP2, FARSA, GART, GATAD2A, GRWD1, GTSE1, H2AZ1, HARBI1, HASPIN, ICMT, INCENP, IPO4, KHSRP, KIF20A, KIF23, KIF2C, KIF4A, KIF4B, KIFC1, KPNA2, LCTL,
LZIC, MAD2L1BP, MFSD12, MRPL37, MRTO4, MTOR, NCAPG2, NCAPH, NDC1, NOC2L, NOP14, PANK4, PARS2, PBK, PLK1, PLOD3, PMEL, POC1A, POLR1A, POLR3G, POP1, PPP1R8, PPT2, PRC1, PWP2,
RCC1, RCC2, RNASEH1, RRP1B, SNRNP40, SOX10, SPATA21, SRM, STIL, SZRD1, TFAP2A, TMEM201, TONSL, TSGA13, UBE4B, UBIAD1, URB2, VARS1, WDR4, YTHDF2, ZBTB9, ZNF526, ZNF598, ZSCAN20, ZSCAN22
